hsa-miR-135a
Homo sapiens, miRecords validated targets

Validated targets (3):
- ALOX5AP (arachidonate 5-lipoxygenase activating protein): PMID 20194722
- APC (APC regulator of Wnt signaling pathway): PMID 18632633
- JAK2 (Janus kinase 2): PMID 19666866
